# SP100 (SP100 nuclear body protein)

Organism: Homo sapiens
Source: ChEA3 tissue library, brain
Content: genes co-expressed with the factor in samples of this tissue

Co-expressed genes (300):
LRRC69, GDPGP1, KCNJ15, RPS6KA6, ZNF302, RPSAP48, BTN3A2, TNFSF13B, PLEKHA3, RP11-38O23.4, CNNM2, KCNJ2, GBP1P1, SHOX, MARVELD2, SPG7, ATAD3C, KCNJ3, KLLN, FGF23, NABP1, CFAP251, CYP3A5, USP8, PAQR7,
PDGFA, HLA-DQA1, ZNG1C, CTD-2062F14.2, PCDHGA10, PAQR5, WASF2, FOXP1, ZNF26, PPM1N, LCMT2, PRRG3, BTBD9, NCALD, SINHCAFP3, HNRNPA1P54, RP11-354K4.1, CHST5, DAW1, HEPACAM, ZNF121, ITGAX, ZNF688, NPM1P40, CD47,
CHST12, SLC4A1, RAB12, VN1R8P, PGM5P2, SLITRK5, FFAR2, PPARA, MSR1, MS4A2, SULT1A1, TRIM38, DNMT3A, SLC25A48, RP11-703I16.3, DNASE1, SCYL3, IRF2BPL, MAFF, BMPR1B, HS3ST1, STAG2, NEUROD2, ADAMTSL3, RP5-964H19.2,
GMFB, TRIM72, PPP1R3A, SAG, AQP10, NEDD4L, PGBD4, LPAR4, AC002429.5, MSX1, BTBD7P1, SAXO1, RP11-484L7.1, MYO10, FEM1A, EMP2, MTHFD2P1, SPINK9, GRAMD4P3, LRRC37A, MACC1, MYLK3, CADM1, MAVS, PSG2,
TRIM22, BROX, PCDHB1, PTGIR, RP11-536C10.14, BCDIN3D, SULT1B1, B4GALT1, NEUROD1, AC006509.7, OR2AT1P, SLC25A45, ANKRD36B, SCIN, PRR9, NKX3-1, RP1-69B13.2, TMEM212, WNT2B, CDC42SE1, RPL7AP61, EI24, IFNB1, SLC2A4, APOBEC3D,
PCNX2, DPPA4, RNF168, ZNF557, LIN52, ZBTB20, VDAC1P8, RP11-154D6.2, TCAF2, NANOGP2, EMX2, FAM228B, MX2, ECM1P2, PARD6B, GREM1, KAT7, XAF1, FADS3, RP11-208C17.4, AP1M1, MLLT3, RUNX3, ZNF414, KYNU,
ANKRD36C, SLC25A37, KLRD1, ZNF493, INO80C, SRGAP1, NOG, BPNT1, AC005559.3, COL8A1, ZNHIT1, GCM1, SPATA17, STK3, MRPL50P1, KCNK6, GPR35, LRAT, CCDC122, FGF8, SLC60A2P1, TPBG, SPTLC3, APOOL, RP11-536C10.3,
CXCL14, REXO1L1P, LRRC52, ANKRD20A1, KCNE4, LIPH, SIX3, NUPR1, ANKRD36, MARCKSL1P2, SLC35A3, MIX23, SHISA9, RPS14, RSAD2, SNX22, APOL6, PIAS2, MAST4, TBC1D8B, LMOD3, ZC3H11D, RP4-789D17.4, RASEF, CNOT6L,
EGFL6, IBA57, LRRFIP1, OASL, CLN5, IFIT3, SLITRK4, CACNA1D, DMRTB1, ZNF333, ZC3HAV1, SDCCAG8, NMD3, RBM22P2, CICP27, PYDC2, SPP2, NAALADL2, ME2, IKZF3, OAS2, RP11-113I24.1, SYT14, WIPF2, OSBPL6,
AC073055.2, OAS1, HIF3A, PTPN14, MAB21L3, FOXH1, TOGARAM2, AHI1, IRF1, GPR85, AC000367.1, ODF2L, CA5A, KIAA1328, CYSLTR1, KCNMB1, NDUFV3, HTN1, SP110, ERAP2, VRK3, RP11-32A1.2, OAS3, LPIN3, MS4A6A,
CCBE1, SGK3, METTL21A, RP11-184C23.4, ADAM32, TRIM56, CCDC144A, SCAND2P, FRK, RP1-34L19.1, WDPCP, HHLA1, TNIP3, LYPD4, AC008686.1, ACOT11, TNFRSF9, SFT2D2, POLR2J3, CICP13, IGHV3-21, PRB4, CFAP69, C2orf81, SPATA4,
GBP4, HLA-V, ZC3H8, HSPA4, NOPCHAP1, PITX1, EPSTI1, TTC28, SPATA31D2P, RP11-628J14.1, SAMD9L, ANKRD26P3, STMP1, CFLAR, BLTP3A, ATXN3, ALG14, IFIH1, NEDD4, FSIP2, AC115115.4, MAS1, FBXO15, TCF23, TRBV13
